primary ciliary dyskinesia 33
Danio rerio, Alliance of Genome Resources disease annotations

A primary ciliary dyskinesia that is characterized by autosomal recessive inheritance with recurrent upper and lower respiratory infections and has material basis in homozygous mutation in the GAS8 gene on chromosome 16q24.

Identifier: DOID:0110619
Synonyms: CILD33; CILIARY DYSKINESIA, PRIMARY, 33, WITHOUT SITUS INVERSUS; GAS8-RELATED DISORDER
Parent terms: is a primary ciliary dyskinesia
Evidence codes: IEA electronic annotation

Associated genes (1):
- drc4 (dynein regulatory complex subunit 4): implicated via orthology, IEA based on DRC4 (Hsa), Drc4 (Mmu)
